Organism: Sus scrofa
Source: Gene Ontology annotations
Aspect: biological process
Evidence codes: IEA electronic annotation

Genes annotated directly (2):
- SMO (smoothened, frizzled class receptor): involved in, IEA
- FOXF1 (forkhead box F1): involved in, IEA

GO term: midgut development
The process whose specific outcome is the progression of the midgut over time, from its formation to the mature structure. The midgut is the middle part of the alimentary canal from the stomach, or entrance of the bile duct, to, or including, the large intestine.
Identifier: GO:0007494
Parent terms: is a digestive tract development
